GO term: enzyme-directed rRNA pseudouridine synthesis
Species: Pseudomonas aeruginosa PAO1
Database: Gene Ontology annotations
Description: The intramolecular conversion of uridine to pseudouridine during ribosome biogenesis where the enzyme specifies the site that becomes pseudouridylated without using a guide RNA.
Identifier: GO:0000455
Parent terms: is a rRNA pseudouridine synthesis
Aspect: biological process
Evidence codes: IBA biological aspect of ancestor; IEA electronic annotation

Genes annotated directly (7):
- PA0733 (16S rRNA pseudouridine(516) synthase): involved in, IBA; IEA
- PA2043 (hypothetical protein): involved in, IBA
- PA3179 (ribosomal large subunit pseudouridine synthase B): involved in, IEA
- PA3968 (pseudouridine synthase): involved in, IBA
- rluA (pseudouridine synthase): involved in, IBA
- rluC (ribosomal large subunit pseudouridine synthase C): involved in, IBA; IEA
- rluD (pseudouridine synthase): involved in, IBA; IEA
